Organism: Mus musculus
Source: miEAA, GO Annotations indirect mature

microRNAs (37):
mmu-miR-425-5p, mmu-miR-7b-5p, mmu-miR-669e-5p, mmu-miR-30e-5p, mmu-miR-374b-5p, mmu-miR-3074-2-3p, mmu-miR-5132-5p, mmu-miR-124-3p, mmu-miR-1941-3p, mmu-miR-190a-5p, mmu-miR-181a-5p, mmu-miR-1933-3p, mmu-miR-369-3p, mmu-miR-15a-5p, mmu-miR-877-5p, mmu-miR-9-5p, mmu-miR-706, mmu-miR-677-5p, mmu-miR-22-3p, mmu-miR-149-5p, mmu-miR-466i-5p, mmu-miR-340-5p, mmu-miR-324-3p, mmu-miR-132-3p, mmu-miR-466d-5p,
mmu-miR-466l-5p, mmu-miR-223-3p, mmu-miR-105, mmu-miR-155-5p, mmu-miR-669g, mmu-miR-297a-5p, mmu-miR-33-5p, mmu-miR-669f-3p, mmu-miR-136-5p, mmu-miR-362-5p, mmu-miR-431-5p, mmu-miR-466k

microRNA set: respiratory gaseous exchange by respiratory system (GO:0007585)
